GO term: eukaryotic translation initiation factor 3 complex, eIF3e
Species: Bos taurus
Database: Gene Ontology annotations
Description: An eukaryotic translation initiation factor 3 complex that contains the PCI-domain protein eIF3e.
Identifier: GO:0071540
Synonyms: eIF3e-containing eukaryotic translation initiation factor 3 complex
Parent terms: is a eukaryotic translation initiation factor 3 complex
Aspect: cellular component
Evidence codes: IBA biological aspect of ancestor; IEA electronic annotation

Genes annotated directly (1):
- EIF3E (eukaryotic translation initiation factor 3 subunit E): part of, IBA; IEA
